# VHL

Organism: Homo sapiens
Source: Harmonizome dataset PhosphoSitePlus Phosphosite-Disease Associations
Set type: disease
Association: protein-disease associations where mutation of phosphosite on protein is implicated in disease
Measurement: association by literature curation

von Hippel-Lindau tumor suppressor, E3 ubiquitin protein ligase. Von Hippel-Lindau syndrome (VHL) is a dominantly inherited familial cancer syndrome predisposing to a variety of malignant and benign tumors. A germline mutation of this gene is the basis of familial inheritance of VHL syndrome. The protein encoded by this gene is a component of the protein complex that includes elongin B, elongin C, and cullin-2, and possesses ubiquitin ligase E3 activity. This protein is involved in the ubiquitination and degradation of hypoxia-inducible-factor (HIF), which is a transcription factor that plays a central role in the regulation of gene expression by oxygen. RNA polymerase II subunit POLR2G/RPB7 is also reported to be a target of this protein. Alternatively spliced transcript variants encoding distinct isoforms have been observed. [provided by RefSeq, Jul 2008] (NCBI Entrez Gene Database, 7428)

Genes (1):
- VHL (von Hippel-Lindau tumor suppressor)
